Organism: Rattus norvegicus
Source: Gene Ontology annotations
Aspect: molecular function
Evidence codes: IBA biological aspect of ancestor; ISO sequence orthology

Genes annotated directly (4):
- Hopx (HOP homeobox): enables, IBA; ISO
- Mapk8 (mitogen-activated protein kinase 8): enables, ISO
- Ncor1 (nuclear receptor co-repressor 1): enables, ISO
- Tp53 (tumor protein p53): enables, ISO

Further genes annotated to more specific terms (2):
Ucn, Ski

GO term: histone deacetylase regulator activity
Binds to and modulates the activity of histone deacetylase.
Identifier: GO:0035033
Parent terms: is a enzyme regulator activity
Child terms with annotated genes: histone deacetylase inhibitor activity (2)
